# glial limiting end-foot (GO:0097451)

Organism: Mus musculus
Source: miEAA, GO Annotations indirect mature

microRNAs (34):
- mmu-miR-331-5p
- mmu-miR-196a-5p
- mmu-miR-1896
- mmu-miR-466i-3p
- mmu-miR-196b-5p
- mmu-miR-466o-3p
- mmu-miR-669f-3p
- mmu-miR-202-5p
- mmu-miR-466a-5p
- mmu-miR-410-3p
- mmu-miR-466m-3p
- mmu-miR-541-5p
- mmu-miR-297c-5p
- mmu-miR-3470a
- mmu-miR-331-3p
- mmu-miR-297b-5p
- mmu-miR-1839-5p
- mmu-miR-467f
- mmu-miR-34b-5p
- mmu-miR-1187
- mmu-miR-344e-3p
- mmu-miR-129-5p
- mmu-miR-712-5p
- mmu-miR-129-1-3p
- mmu-miR-466e-5p
- mmu-miR-297a-5p
- mmu-miR-329-3p
- mmu-miR-3064-5p
- mmu-miR-466f-3p
- mmu-miR-129-2-3p
- mmu-miR-362-3p
- mmu-miR-344d-3p
- mmu-miR-3085-3p
- mmu-miR-466p-5p
